Gene set: TG(20:1(11Z)/24:1(15Z)/22:5(4Z,7Z,10Z,13Z,16Z))
Species: Homo sapiens
Database: Harmonizome dataset HMDB Metabolites of Enzymes
Link: http://www.hmdb.ca/metabolites/HMDB50577
Set type: metabolite
Association: protein-metabolite associations by manual literature curation
Measurement: association by literature curation

Genes (34):
LIPG, PNLIPRP1, P4HB, CD36, APOA5, MGLL, MOGAT3, PNLIP, PNLIPRP2, SLC27A1, LIPA, APOE, APOB, MTTP, LPL, LIPE, APOA1, CPT1A, PNPLA3, DGAT1, APOA4, PLB1, LIPF, CETP, CEL,
MOGAT2, LIPC, DGAT2, PNPLA4, CPT1B, APOC3, CPT2, CES1, MOGAT1
